# POU4F1 (POU class 4 homeobox 1)

Organism: Homo sapiens
Source: ChEA3, GTEx co-expression library
Content: the 300 genes whose expression follows the factor's most closely across GTEx samples

Co-expressed genes (300):
OIP5, HDIP1, MYF5, AGPAT5, GPR15, TMEM277P, PDCD2L, RFX3-DT, GAPDH, GEMIN2, UBE2D2, LINC02090, CENPH, CSTF3-DT, CYLD, IRF4, KCNQ5-IT1, UBL7-DT, RPA2, MYOG, TNFRSF13B, IL4I1, NEU3, TLR7, MCM2,
PHTF2, DDN-AS1, BTLA, CCDC28B, PLEKHG7, BUB1, CD70, MYF6, NUP88, FXR1, KLHL41, POLR2D, LINC01056, POU2AF1, LINC01307, MEF2C-AS1, LGALS14, CHAF1A, USP6, SLAMF7, TTF2, BFSP2, CCDC18, IFNG-AS1, STAC3,
MCM8, NT5C3A, LINC00158, SLAMF1, LINC02541, TNFRSF17, HVCN1, GCSAM, RYR1, LINC01058, CLECL1, MND1, RAD54L, NGLY1, NEUROG2, LINC01585, MYBPC1, UBE2G1, LINC01563, PSMD4, NEB, CCDC77, MTFR2, CLTCL1, GINS2,
HMSD, VRK1, BEST3, CACNB1, TRMT1L, P2RY10, CHRNB1, ATAD2, CACNG6, ORC6, IL12RB2, PSMD14, ZNF318, PAX7, IKZF3, TNFRSF8, MIR3681HG, JSRP1, PAX5, GPR55, HASPIN, SASS6, RASGRP3, TIPIN, TNNC2,
CD48, FIP1L1, TRAIP, DTL, HBS1L, BCAS4, NUP62, BUB1B, TCEANC2, CD80, MNAT1, SNX25, IL21R, GLYATL1B, E2F8, MEMO1, TNNT3, MEF2C, SYNGR2, NCAPH, SLC9A7, MYOZ1, KARS1, OPTN, ADSL,
LY75, KIF2A, SEMA7A, EXOSC5, CAPN3, ENTPD1-AS1, UBR7, RNGTT, CSNK2A1, EME1, ZFAT, SMIM2-IT1, PSMB2, DUSP13B, EIF4E2, CHRND, EBI3, CHAC2, GSDME, NUSAP1, CLEC17A, MYBPH, CCDC26, ZRANB3, FAM184B,
FEN1, PRKRA, FAF1, HSPA14, UBAC1, PALS2, MIR155HG, PRDM13, FANCI, PNOC, TNNI2, FBXO43, MCPH1, RUMY4, PARP1, LINC01372, SGCA, PSPC1, POLQ, CDIPT, FANCD2, DUSP26, MUSK, IPO13, TMOD4,
P2RX6, SLCO5A1, CUTC, ASF1B, ZBTB32, LBX1, UBR5, BIN1, CARM1, EAF2, LINC01399, OAS2, CHRNG, BEND4, PSMA2, FCRLA, TNFSF9, PCNT, FAM111B, ESCO1, MYBL2, CNOT4, HIF1AN, LRP8-DT, RAPSN,
LINC01694, INTS7, MRPL14, CCT8, CDC25A, COPS3, FHL3, BRD7, PNPT1, DEPDC1B, ADRM1, PGPEP1L, NCAPD2, MYO18A, CYB5R1, EZH2, KPNA3, CACNA1S, CACNG1, LINC01033, NRDC, EED, SLC8A3, ESCO2, VASH2,
CHAF1B, ZNF367, FYTTD1, CKAP5, PDLIM3, HJV, MIR3142HG, HELLS, LTA, KLHL30, CDCA5, LINC02539, DLGAP4-AS1, ANKRD23, MYO18B, ORC1, HGSNAT, MRPL39, CUL2, TMEM38A, CPOX, RNF121, XRCC2, TMEM131L, PLA1A,
LINC00589, LINC00471, CAND2, PPAT, TCL1A, OCSTAMP, ASB16, OSBPL6, UBE2T, CDK5RAP2, TEC, CHRNA1, PSMC1, TNF, LINC01749, OTUD6B, AMPD1, PSMA6, SCAT1, RAD23A, RAD51, INTS13, TRIM72, RTTN, BTBD1,
CWC15, E2F7, CLLU1, CDCA8, STIL, AMFR, SNRPD1, RAD51AP1, CENPL, PFDN6, PLK4, TOB1-AS1, POPDC1-AS1, YBX3, POLE3, STAP1, PRECSIT, SLC15A4, TFB1M, ANP32E, IL9R, DMC1, DDHD1, CDNF, PPP3CC
